GO term: protein K29-linked ubiquitination
Species: Sus scrofa
Database: Gene Ontology annotations
Description: A protein ubiquitination process in which a polymer of ubiquitin, formed by linkages between lysine residues at position 29 of the ubiquitin monomers, is added to a protein. K29-linked ubiquitination targets the substrate protein for degradation.
Identifier: GO:0035519
Synonyms: protein K29-linked polyubiquitination
Parent terms: is a protein polyubiquitination
Aspect: biological process
Evidence codes: IEA electronic annotation; ISS sequence or structural similarity

Genes annotated directly (1):
- TRIM10 (tripartite motif containing 10): involved in, IEA; ISS

Genes annotated directly: involved in, IEA (8):
LOC102165807 RNF167 TRAF7 UBE2D4 UBE2S UBE2T UBE3C UBR5
